Cytoplasmic side of nuclear pore
Homo sapiens, Enrichr library Jensen COMPARTMENTS

Set type: proteins located in a subcellular compartment
Resource: http://compartments.jensenlab.org/

Genes (11):
NUTF2 NXF1 NXT1 RAE1 RAN RANBP2 RANGAP1 RGPD5 RGPD6 TPR XPO1
